Organism: Rattus norvegicus
Source: miEAA, miRWalk GO mature

microRNAs (1):
- rno-miR-1-3p

microRNA set: GO0050819 negative regulation of coagulation
